HEC1
Homo sapiens, Harmonizome dataset DepMap CRISPR Gene Dependency

Link: https://depmap.org/portal/cell_line/ACH-001517
Set type: cell line
Association: gene-cell line associations by sensitivity of cell line to gene knockdown
Measurement: relative cell proliferation

Genes (204):
KCNJ8, SYT10, SLCO1C1, PIK3C2G, TMTC1, PTHLH, CAPRIN2, SLCO1B3, ITPR2, XAGE5, MANSC4, GYS2, RETNLB, PAGE1, STATH, NUDT11, PHGDH, TMCO5A, H1-7, SLCO1A2, LALBA, POU6F1, LIMA1, NDN, PRPH,
H3-5, SSPN, BIN2, OR4D6, AMN1, GJB6, EIF2AK4, C1QL2, STAU2, SLCO1B1, ABCC9, USP14, SMCO2, SPX, RESF1, VWA3B, ETFBKMT, GABRG3, BCAT2, SPRED1, TMEM106C, LMNTD1, MKRN3, IVD, PLA2G4E,
LEAP2, KRTAP5-10, UBP1, MYL11, PAGE4, S1PR2, OR5B2, TSPAN11, IAPP, PFKFB1, SPRYD3, CGAS, GJD2, RECQL, IRAG2, CCDC184, CBX3, WNT1, PMEL, OR4C11, NXPH2, CCL7, TMEM119, CNGA3, TAAR8,
ARHGAP15, MAGEH1, PF4, HVCN1, EHD4, FKBP11, C3orf18, CAPZA3, MYO6, C15orf62, FHL2, MBD5, KRTAP19-3, SENP1, JMJD7, FAM135A, KRT71, C12orf71, CDA, UBR1, APBB2, CHRFAM7A, DIP2B, TMT1A, KRT79,
PSKH2, CCL16, ANP32D, ZNF697, PAX8, YIF1B, CRYBA1, PI3, CPEB3, OR10K2, HNF1B, ASS1, ALG10, SLC4A8, COL8A1, FAM186A, ASIC1, RABL2A, PPHLN1, SOCS5, PYY, GFRAL, CYP1B1, ZNF385A, ARHGAP9,
VDR, SIRPB1, CXCL11, OR5D16, ZNF239, ADAP2, ACSS1, PIPOX, ENPP4, SLC35A5, SLC25A13, SLC9C1, OR8J3, PRKAG1, SOX5, IL36A, TULP2, TTC5, SLC22A11, SMIM14, KRT86, RASSF8, SLC22A25, IL24, PLA2G4F,
UBXN11, UGT2A3, TMEM174, INPP5J, CSAD, PLEKHA5, POPDC3, SCN8A, NIPA2, GLUL, BECN1, CPAP, CD80, NUSAP1, TSLIG2, HOPX, STXBP2, WNT10B, C6, IPO8, SSTR1, GALNT6, TCHP, TMPRSS12, DPF3,
TMIGD3, POM121, DENND5B, PSRC1, UBB, PNMA8A, ANGPTL8, OR5D14, KRTAP12-2, KCNA7, AASDH, CCNB3, TMEM117, PPFIBP1, CACNB3, ACOXL, PCNP, USP54, RMDN3, GLYATL2, KRT85, ZAP70, FAM171A2, MPHOSPH8, HTN3,
TRPM1, SBK1, RESP18, TTR
